Organism: Sus scrofa
Source: Gene Ontology annotations
Aspect: biological process
Evidence codes: IBA biological aspect of ancestor; IEA electronic annotation

Genes annotated directly (4):
- CYP11A1 (cytochrome P450 family 11 subfamily A member 1): involved in, IBA
- CYP11B1: involved in, IBA
- GPER1 (G protein-coupled estrogen receptor 1): involved in, IEA
- SRC (SRC proto-oncogene, non-receptor tyrosine kinase): involved in, IEA

Further genes annotated to more specific terms (115):
- TSHR (thyroid stimulating hormone receptor)
- RB1 (RB transcriptional corepressor 1)
- RARRES2 (retinoic acid receptor responder 2)
- ACE (angiotensin I converting enzyme)
- SLC25A33 (solute carrier family 25 member 33)
- IRS2 (insulin receptor substrate 2)
- OTOP1 (otopetrin 1)
- GLP1R (glucagon like peptide 1 receptor)
- INS (insulin)
- PDK2 (pyruvate dehydrogenase kinase 2)
- GRB10 (growth factor receptor bound protein 10)
- DNAI1 (dynein axonemal intermediate chain 1)
- MTOR (mechanistic target of rapamycin kinase)
- SYAP1 (synapse associated protein 1)
- CAV2 (caveolin 2)
- AGTR2 (angiotensin II receptor type 2)
- RARG (retinoic acid receptor gamma)
- PIK3R3 (phosphoinositide-3-kinase regulatory subunit 3)
- PCK1 (phosphoenolpyruvate carboxykinase 1)
- SLC27A4 (solute carrier family 27 member 4)
- INSIG1 (insulin induced gene 1)
- PDK4 (pyruvate dehydrogenase kinase 4)
- A0A8W4FK06
- GLP2R (glucagon like peptide 2 receptor)
- GNRHR2 (gonadotropin releasing hormone receptor 2)
- NFKB1 (nuclear factor kappa B subunit 1)
- EDN1 (endothelin 1)
- PRKAR1A (protein kinase cAMP-dependent type I regulatory subunit alpha)
- AKT3 (AKT serine/threonine kinase 3)
- FER (FER tyrosine kinase)
- PPARG (peroxisome proliferator activated receptor gamma)
- FOXO4 (forkhead box O4)
- BCAR3 (BCAR3 adaptor protein, NSP family member)
- MAPKAP1 (MAPK associated protein 1)
- GCGR (glucagon receptor)
- MAPK3 (mitogen-activated protein kinase 3)
- JAK1 (Janus kinase 1)
- LHCGR (luteinizing hormone/choriogonadotropin receptor)
- GPLD1 (glycosylphosphatidylinositol specific phospholipase D1)
- INSRR (insulin receptor related receptor)
- RAF1 (Raf-1 proto-oncogene, serine/threonine kinase)
- PRKCZ (protein kinase C zeta)
- AGTRAP (angiotensin II receptor associated protein)
- PLA2G2A (phospholipase A2 group IIA)
- FOXO1 (forkhead box O1)
- STAT5B (signal transducer and activator of transcription 5B)
- GRB14 (growth factor receptor bound protein 14)
- GPR173 (G protein-coupled receptor 173)
- DENND4C (DENN domain containing 4C)
- IRS3 (insulin receptor substrate 3)
- GHR (growth hormone receptor)
- C2CD5 (C2 calcium dependent domain containing 5)
- STAT3 (signal transducer and activator of transcription 3)
- JAK2 (Janus kinase 2)
- PKM (pyruvate kinase M1/2)
- IRS1 (insulin receptor substrate 1)
- CRHR1 (corticotropin releasing hormone receptor 1)
- PKLR (pyruvate kinase L/R)
- IRS4 (insulin receptor substrate 4)
- TYK2 (tyrosine kinase 2)
- CRHBP (corticotropin releasing hormone binding protein)
- PCSK9 (proprotein convertase subtilisin/kexin type 9)
- FOXC2 (forkhead box C2)
- RELA (RELA proto-oncogene, NF-kB subunit)
- HDAC9 (histone deacetylase 9)
- PRKDC (protein kinase, DNA-activated, catalytic subunit)
- PIK3R1 (phosphoinositide-3-kinase regulatory subunit 1)
- PLA2G1B (phospholipase A2 group IB)
- CAMK2A (calcium/calmodulin dependent protein kinase II alpha)
- INSR (insulin receptor)
- MAS1 (MAS1 proto-oncogene, G protein-coupled receptor)
- LOC100620339 (colony stimulating factor 2 receptor subunit alpha)
- AGTR1 (angiotensin II receptor type 1)
- GNRHR (gonadotropin releasing hormone receptor)
- NR4A1 (nuclear receptor subfamily 4, group A, member 1)
- MTCL2 (microtubule crosslinking factor 2)
- JAK3 (Janus kinase 3)
- AGT (angiotensinogen)
- INHBB (inhibin subunit beta B)
- PDPK1 (3-phosphoinositide dependent protein kinase 1)
- PIK3R2 (phosphoinositide-3-kinase regulatory subunit 2)
- RARB (retinoic acid receptor beta)
- STAT5A (signal transducer and activator of transcription 5A)
- SOCS2 (suppressor of cytokine signaling 2)
- ENPP1 (ectonucleotide pyrophosphatase/phosphodiesterase 1)
- APC (APC regulator of WNT signaling pathway)
- GNAS (GNAS complex locus)
- SOCS7 (suppressor of cytokine signaling 7)
- BGLAP (bone gamma-carboxyglutamate protein)
- RPS6KB1 (ribosomal protein S6 kinase B1)
- POU4F2 (POU class 4 homeobox 2)
- SLC2A4 (solute carrier family 2 member 4)
- PRKCI (protein kinase C iota)
- GSK3A (glycogen synthase kinase 3 alpha)
- LPIN3 (lipin 3)
- CAPN10 (calpain 10)
- A1BG (alpha-1-B glycoprotein)
- DPEP1 (dipeptidase 1)
- STXBP4 (syntaxin binding protein 4)
- EDNRA (endothelin receptor type A)
- TRARG1 (trafficking regulator of GLUT4 (SLC2A4) 1)
- GCG (glucagon)
- KAT2B (lysine acetyltransferase 2B)
- CPEB2 (cytoplasmic polyadenylation element binding protein 2)
- LPIN2 (lipin 2)
- GH1 (growth hormone 1)
- TBC1D4 (TBC1 domain family member 4)
- INSIG2 (insulin induced gene 2)
- AKT2 (AKT serine/threonine kinase 2)
- GOT1 (glutamic-oxaloacetic transaminase 1)
- SOS2 (SOS Ras/Rho guanine nucleotide exchange factor 2)
- NR4A2 (nuclear receptor subfamily 4 group A member 2)
- ZDHHC7 (zinc finger DHHC-type palmitoyltransferase 7)
- PARP1 (poly(ADP-ribose) polymerase 1)
- SLC27A1 (solute carrier family 27 member 1)

GO term: cellular response to peptide hormone stimulus
Any process that results in a change in state or activity of a cell (in terms of movement, secretion, enzyme production, gene expression, etc.) as a result of a peptide hormone stimulus. A peptide hormone is any of a class of peptides that are secreted into the blood stream and have endocrine functions in living animals.
Identifier: GO:0071375
Synonyms: cellular response to polypeptide hormone stimulus
Parent terms: is a cellular response to hormone stimulus; is a response to peptide hormone; is a cellular response to nitrogen compound; is a cellular response to oxygen-containing compound
Child terms with annotated genes: cellular response to insulin stimulus (73); cellular response to luteinizing hormone stimulus (3); cellular response to corticotropin-releasing hormone stimulus (5); cellular response to glucagon stimulus (6); cellular response to growth hormone stimulus (14); cellular response to gonadotropin-releasing hormone (4); cellular response to angiotensin (11); cellular response to thyrotropin-releasing hormone (1); cellular response to insulin-like growth factor stimulus (2)
